# BL2378 (RFWD3)

Organism: Homo sapiens
Source: Harmonizome dataset NURSA Protein Complexes
Set type: protein complex
Association: protein-protein complex associations by identification of protein in complex recovered using IP-MS
Measurement: protein complex by immuno-precipitation followed by mass spectrometry

Genes (263):
PCBP1, MTA2, MAP4, TUBA3E, CNOT12, ACTC1, SMARCA5, EPRS1, KPNB1, CKAP5, SPTAN1, KIF7, HLTF, HNRNPM, CEP170, MSH2, GTF2I, THRAP3, KIF4A, CEP97, SMARCAD1, PCMTD2, HNRNPK, RPTOR, EFTUD2,
RFWD3, RFX1, EIF4A1, CCT8, RBM39, HSD17B4, SYMPK, SSBP1, EEF1D, ANLN, NACC2, PCMT1, S100A7, PTBP1, FIGNL1, PATL1, CLASP1, NELFA, HSPD1, ROCK1, HSP90AA1, HSPA1A, SF3B2, HSPA1L, PMS2,
HCFC1, FLNA, RFX5, TTF2, OSBPL3, RRN3, HNRNPA1, NFRKB, HSPA8, DDX21, DNM2, NIBAN2, WIZ, TUBB4B, TRIP13, DDX20, DDX3X, MTMR3, USO1, EEF1A1, LMNA, CCT6A, TARDBP, HNRNPR, GEMIN4,
RPL9, ACTG1, SF3B3, KCTD15, NUCLEOLIN, FLNB, ILF3, UBA52, TUBB3, WDHD1, TAF4B, DDB1, NPM1, CTNND1, CAPRIN1, AKAP9, EIF2S1, TUBB, ACTB, RAD50, CNOT3, SF3B1, SPTBN1, HSPB1, BEND3,
UBAP2L, GEMIN5, BTF3, GRAMD2A, TBC1D5, ELF2, FAM89A, CNOT2, RACGAP1, RPL29, HNRNPAB, TPR, DNM1L, LRRC40, DDX17, ARCN1, NCOR1, SEPTIN9, SCAF8, HK2, RPL11, CCT5, RFX2, TUBB2A, NOP56,
COPG1, SMC2, KIAA1217, GATAD2B, GAPDH, YBX1, TOP1, CPSF6, DNM3, CCT3, TOP2A, RPS3, RRM2, HSPA6, DIAPH2, TIMELESS, NONO, HSP90AB1, CCAR2, EIF4A2, RPL5, TRMT1, PPFIA1, NUP153, SMC3,
SMARCA4, RPRD2, LUZP1, PRPF8, EP400, HSPA1B, TMPO, NPEPPS, HNRNPU, WDR3, NACC1, HSPA5, AP2B1, MAGED2, G3BP1, API5, TOP2B, SCYL2, MAP7D3, DSP, SMC1A, ECT2, EIF4G1, CLTC, IARS1,
MATR3, CACYBP, PUM1, TRIM28, ARHGEF2, EEF1A2, DIDO1, XRCC6, FRYL, VPS35, SYNCRIP, PCBP2, NUMA1, CLTCL1, RIF1, XPO7, HNRNPA2B1, PARP1, HDLBP, H1-2, TAF15, MYH9, HELLS, DDX46, TANC1,
TCP1, B3GLCT, MYBBP1A, TCOF1, POLR1G, TUBGCP2, NOLC1, IQGAP1, GIGYF2, RAD54B, ZZZ3, DIAPH3, GRB10, ACTN4, HCFC2, KIF22, CHD8, GATAD2A, SNRNP200, PRKDC, HNRNPA3, KIF23, PRPH, GCN1, FASN,
CCP110, MAPK8IP3, DHX9, TP53BP1, VPS26A, GTF3C4, CLASP2, NUP107, EWSR1, PDZD8, BHLHE40, MCM3, DCD, DDX5, PRRC2A, EEF2, RFC1, CENPF, PDS5A, RXRB, HMGA1, MISP, ZYX, CNOT1, BICD1,
SFPQ, VIM, RPL13, STRN3, RFC4, XPO1, HSPA9, SPAG9, LMO7, FYTTD1, RAPGEF5, FUBP1, SMARCC2
